# chemical compound accumulation: increased (cobalt cation)

Organism: Saccharomyces cerevisiae S288C
Source: Saccharomyces Genome Database phenotype annotations

Genes whose perturbation gives this phenotype (2):
- CYC8 (transcription regulator CYC8): null, systematic mutation set PMID:23151179
- BUD23 (18S rRNA (guanine1575-N7)-methyltransferase): null, systematic mutation set PMID:23151179

Parent terms: is a chemical compound accumulation: increased
